Organism: Homo sapiens
Source: miEAA, GO Annotations indirect mature

microRNAs (303):
hsa-let-7c-5p hsa-miR-1179 hsa-miR-1184 hsa-miR-1185-5p hsa-miR-1202 hsa-miR-1207-5p hsa-miR-1224-5p hsa-miR-1225-3p hsa-miR-1227-3p hsa-miR-1231 hsa-miR-124-3p hsa-miR-1249-5p hsa-miR-1262 hsa-miR-1273h-5p hsa-miR-1275 hsa-miR-1299 hsa-miR-1321 hsa-miR-1324 hsa-miR-134-3p hsa-miR-1343-5p hsa-miR-140-3p hsa-miR-147a hsa-miR-149-3p hsa-miR-153-5p hsa-miR-15a-5p
hsa-miR-182-5p hsa-miR-1827 hsa-miR-185-5p hsa-miR-1910-3p hsa-miR-1913 hsa-miR-1914-3p hsa-miR-1915-3p hsa-miR-196b-5p hsa-miR-203a-3p hsa-miR-204-5p hsa-miR-2054 hsa-miR-211-5p hsa-miR-224-3p hsa-miR-2355-5p hsa-miR-24-1-5p hsa-miR-24-2-5p hsa-miR-25-3p hsa-miR-26b-5p hsa-miR-3064-5p hsa-miR-30a-3p hsa-miR-30b-3p hsa-miR-30c-1-3p hsa-miR-30c-2-3p hsa-miR-30d-3p hsa-miR-30e-3p
hsa-miR-3120-5p hsa-miR-3124-5p hsa-miR-3138 hsa-miR-3150b-3p hsa-miR-3151-5p hsa-miR-3154 hsa-miR-3156-5p hsa-miR-3173-5p hsa-miR-3176 hsa-miR-3177-3p hsa-miR-3184-5p hsa-miR-3190-5p hsa-miR-3194-5p hsa-miR-32-5p hsa-miR-320b hsa-miR-323b-3p hsa-miR-324-3p hsa-miR-329-3p hsa-miR-331-3p hsa-miR-3605-5p hsa-miR-361-3p hsa-miR-3612 hsa-miR-362-3p hsa-miR-3622b-5p hsa-miR-363-3p
hsa-miR-3649 hsa-miR-3650 hsa-miR-3652 hsa-miR-3654 hsa-miR-3659 hsa-miR-3662 hsa-miR-3663-5p hsa-miR-3664-5p hsa-miR-367-3p hsa-miR-3679-5p hsa-miR-3689a-3p hsa-miR-3689b-3p hsa-miR-3689c hsa-miR-371a-5p hsa-miR-371b-5p hsa-miR-372-5p hsa-miR-373-5p hsa-miR-374c-5p hsa-miR-380-3p hsa-miR-3911 hsa-miR-3915 hsa-miR-3922-3p hsa-miR-3925-3p hsa-miR-3937 hsa-miR-3941
hsa-miR-3972 hsa-miR-423-5p hsa-miR-4252 hsa-miR-4267 hsa-miR-4269 hsa-miR-4270 hsa-miR-4306 hsa-miR-431-5p hsa-miR-4321 hsa-miR-4323 hsa-miR-4324 hsa-miR-4326 hsa-miR-4327 hsa-miR-4430 hsa-miR-4432 hsa-miR-4441 hsa-miR-4446-5p hsa-miR-4447 hsa-miR-4467 hsa-miR-4472 hsa-miR-4489 hsa-miR-4505 hsa-miR-4512 hsa-miR-451b hsa-miR-4520-3p
hsa-miR-4522 hsa-miR-4523 hsa-miR-4524b-3p hsa-miR-4525 hsa-miR-4539 hsa-miR-455-3p hsa-miR-4632-3p hsa-miR-4638-3p hsa-miR-4641 hsa-miR-4644 hsa-miR-4645-5p hsa-miR-4649-3p hsa-miR-4658 hsa-miR-4661-3p hsa-miR-4665-5p hsa-miR-4673 hsa-miR-4689 hsa-miR-4693-3p hsa-miR-4696 hsa-miR-4701-3p hsa-miR-4706 hsa-miR-4710 hsa-miR-4716-3p hsa-miR-4722-3p hsa-miR-4722-5p
hsa-miR-4723-5p hsa-miR-4726-3p hsa-miR-4728-5p hsa-miR-4729 hsa-miR-4735-5p hsa-miR-4739 hsa-miR-4749-5p hsa-miR-4755-5p hsa-miR-4756-5p hsa-miR-4757-5p hsa-miR-4763-3p hsa-miR-4768-3p hsa-miR-4775 hsa-miR-4779 hsa-miR-4781-5p hsa-miR-4784 hsa-miR-4789-3p hsa-miR-4793-3p hsa-miR-484 hsa-miR-495-3p hsa-miR-5001-3p hsa-miR-5006-3p hsa-miR-5007-5p hsa-miR-5009-3p hsa-miR-5010-5p
hsa-miR-503-3p hsa-miR-503-5p hsa-miR-505-5p hsa-miR-508-5p hsa-miR-510-3p hsa-miR-511-5p hsa-miR-5186 hsa-miR-518c-5p hsa-miR-5190 hsa-miR-5193 hsa-miR-5194 hsa-miR-5197-5p hsa-miR-522-3p hsa-miR-526b-5p hsa-miR-542-3p hsa-miR-5582-5p hsa-miR-562 hsa-miR-5681b hsa-miR-5688 hsa-miR-5696 hsa-miR-5698 hsa-miR-574-5p hsa-miR-5787 hsa-miR-590-3p hsa-miR-603
hsa-miR-6077 hsa-miR-6085 hsa-miR-6128 hsa-miR-6131 hsa-miR-616-5p hsa-miR-623 hsa-miR-625-5p hsa-miR-627-3p hsa-miR-642a-5p hsa-miR-644a hsa-miR-646 hsa-miR-6499-3p hsa-miR-650 hsa-miR-6501-3p hsa-miR-6504-5p hsa-miR-6511a-5p hsa-miR-6511b-5p hsa-miR-6512-3p hsa-miR-6516-5p hsa-miR-655-3p hsa-miR-660-3p hsa-miR-661 hsa-miR-6715b-5p hsa-miR-6720-5p hsa-miR-6727-3p
hsa-miR-6734-3p hsa-miR-6734-5p hsa-miR-6736-5p hsa-miR-6738-5p hsa-miR-6742-3p hsa-miR-6742-5p hsa-miR-6744-3p hsa-miR-6747-3p hsa-miR-6752-3p hsa-miR-6754-5p hsa-miR-6757-5p hsa-miR-6758-5p hsa-miR-6761-5p hsa-miR-6764-5p hsa-miR-6770-3p hsa-miR-6776-5p hsa-miR-6777-5p hsa-miR-6779-5p hsa-miR-6780a-3p hsa-miR-6780a-5p hsa-miR-6785-5p hsa-miR-6788-5p hsa-miR-6790-5p hsa-miR-6791-3p hsa-miR-6794-5p
hsa-miR-6796-5p hsa-miR-6797-5p hsa-miR-6799-3p hsa-miR-6799-5p hsa-miR-6801-3p hsa-miR-6801-5p hsa-miR-6802-3p hsa-miR-6808-5p hsa-miR-6810-3p hsa-miR-6811-5p hsa-miR-6813-5p hsa-miR-6820-5p hsa-miR-6827-5p hsa-miR-6829-3p hsa-miR-6830-3p hsa-miR-6832-3p hsa-miR-6840-3p hsa-miR-6842-3p hsa-miR-6849-3p hsa-miR-6856-5p hsa-miR-6858-5p hsa-miR-6867-5p hsa-miR-6870-5p hsa-miR-6879-3p hsa-miR-6881-3p
hsa-miR-6883-5p hsa-miR-6887-3p hsa-miR-6888-3p hsa-miR-6889-5p hsa-miR-6893-5p hsa-miR-7106-5p hsa-miR-7111-3p hsa-miR-7111-5p hsa-miR-7113-5p hsa-miR-7114-5p hsa-miR-7152-3p hsa-miR-7158-3p hsa-miR-765 hsa-miR-766-3p hsa-miR-769-3p hsa-miR-7703 hsa-miR-7973 hsa-miR-8066 hsa-miR-8071 hsa-miR-8485 hsa-miR-875-3p hsa-miR-877-3p hsa-miR-877-5p hsa-miR-887-5p hsa-miR-92a-3p
hsa-miR-92b-3p hsa-miR-939-5p hsa-miR-940

microRNA set: transporter activity (GO:0005215)
